nop56
Homo sapiens, Harmonizome dataset GeneRIF Biological Term Annotations

NOP56 ribonucleoprotein. Nop56p is a yeast nucleolar protein that is part of a complex with the nucleolar proteins Nop58p and fibrillarin. Nop56p is required for assembly of the 60S ribosomal subunit and is involved in pre-rRNA processing. The protein encoded by this gene is similar in sequence to Nop56p and is also found in the nucleolus. Multiple transcript variants encoding several different isoforms have been found for this gene, but the full-length nature of most of them has not been determined. [provided by RefSeq, Jan 2009] (NCBI Entrez Gene Database, 10528)

Set type: biological term
Association: gene-biological term associations from literature-supported statements describing functions of genes
Measurement: association by literature curation

Genes (2):
NOP56 FBL
